Factor: XRCC1 (X-ray repair cross complementing 1)
Species: Homo sapiens
Database: ChIP-Atlas target genes
Method: ChIP-seq peaks within 5 kb of the transcription start site, averaged over public experiments; at most 1,000 genes are listed

Genes ranked by mean peak score (1000):
INTS12, GSTCD, USP30, MTRNR2L1, FRG2C, MRPL44, GBA1, MTRNR2L2, MSH3, DHFR, DCP1A, PEX3, ADAT2, SF3A3, NUP54, MTRNR2L8, CCNC, DUX4, FRA10AC1, SUGCT, MPLKIP, TACO1, MTERF1, TMEM242, WDR36,
RTTN, COX16, BMS1, PLEKHM3, FRG2, TBC1D19, NUF2, SSBP1, RRP15, FAM227B, DTWD1, IFT56, TBC1D3L, TBC1D3H, TBC1D3G, FOXJ3, SMG8, CDK5RAP1, TEFM, TBC1D3I, TBC1D3D, PCID2, CUL4A, SLC25A51, NSA2,
GFM2, GLIPR1L1, CAPS2, CCDC59, INO80D, ZNF793, KMT2D, TMEM69, GPBP1L1, COMMD2, VTA1, NMBR, GTF3C3, POFUT3, PSMD3, UTP3, NFE2L2, MRPS31, TATDN3, NSL1, PAXBP1, ITGB3BP, EFCAB7, DRG2, STX18,
PLS1, ALG10B, SNX12, MRPL16, TSLIG3B, CREBL2, AP3S2, NME1-NME2, NME1, MED23, RPTOR, NSFL1C, MTBP, MRPL13, TOP3B, NDUFS3, MBTPS2, KBTBD4, DNAJC25-GNG10, DNAJC25, NOL12, HNRNPA1L2, SREK1IP1, CWC27, CCDC88A,
PDE4D, RPL29, TYW1B, MITD1, INO80C, RPS20, SLC24A1, INTS14, WDR11, EIF2D, KLHL20, DMAP1, EIF1AD, BANF1, SLC39A3, TBC1D3B, DUS1L, USPL1, HMGB1, TRDMT1, MAGOHB, INTS5, MRPL3, PHIP, OR2L13,
OR2AJ1, KANSL3, FER1L5, RAD54L2, RABGGTA, POLR3F, DZANK1, PSMF1, NDUFAF1, ZNF296, RNF6, GNAL, GEMIN7, VIRMA, AAR2, ZKSCAN4, WDR74, ZKSCAN8, TTC5, C18orf21, PRPF18, MRPS18C, HELQ, SLC44A1, POLR2J3,
SSPN, DPY19L4, MKRN2OS, MKRN2, METTL18, FIRRM, TSPAN10, NPLOC4, ZNF770, TVP23B, EPS15, NKAP, MTF2, MNAT1, ZC3HC1, RBBP5, GARS1, TMEM167B, GINS3, SUGT1, NOTCH2NLC, NDUFS7, MCAT, EPS8, SNRPD3,
GUCD1, MAN2C1, ELAPOR1, CFAP276, ZNF639, ATXN2L, PPIP5K2, PLCD3, MRPL39, GIN1, DNAJC6, ACBD4, TSFM, SELENOT, LOC105372440, GALK2, COPS2, CCL1, TFAM, ZNF391, RPL38, REX1BD, COPS7B, TRIP4, NDUFC2-KCTD14,
NDUFC2, FRG1, RBIS, DDX1, COX19, UBE2B, RPS7, CDKL3, ZSCAN12, ZNF609, PARL, ARK2N, SMARCD2, PRMT5, DRAP1, C11orf68, ZNF518A, RXRG, R3HCC1, MRPS23, UQCC6, ZNF408, ARHGAP1, ZFP64, PAFAH2,
BRF2, LSG1, ZNF205, RBM17, MRPS14, LRRC59, H4C11, TMEM41A, POU2F2, ZNF76, QSER1, OBI1, HSPA6, AARS2, TMEM68, TGS1, SMN2, SMN1, PROSER1, POLR3B, NHLRC3, KDM6B, ID4, EXOC2, TMEM101,
ZER1, POC1B-GALNT4, NFKB2, MED4, GTF3C5, GALNT4, DPH5, ZNF165, WASHC2A, GORASP2, ARHGEF1, ZNF771, TAF7, C8orf33, CSTPP1, API5, RBM28, NR1H3, ACP2, UBE4B, CWF19L1, VPS72, VPS33A, PSMD8, CTTNBP2,
CFAP69, SEC22B, DOCK10, DHX16, CSKMT, IFT38, C16orf90, C11orf98, ASF1A, STMN3, RTEL1, KMT2C, IPO4, BPGM, SLC3A2, NDUFS4, COMMD4, ALG10, RGL2, DDX18, UBE2F, RAB5IF, PELP1, NOCT, FAM76B,
FAM133B, CEP57, PSMC1, SNRPB, FAN1, DDX41, PARM1, KDM3A, JRK, ZNF579, WIZ, TXNDC9, TMEM200A, SAMD3, RPS3A, KCTD3, EIF5B, CRBN, CCZ1B, ZSCAN25, CERS2, C19orf53, ANXA9, TSN, NCBP3,
LSM11, ADPGK, TYW2, PCOTH, MIPEP, CTNNB1, AGGF1, WTAP, SPEF2, SOD2, OSGEPL1, AURKAIP1, AP4E1, RAD51AP1, PIGC, PDSS2, MRPL1, DUSP12, DSTYK, COPS4, CFAP298-TCP10L, CFAP298, FERRY3, ATAD2, ACTR2,
TSEN15, RGPD8, RGPD5, FASTKD2, DNAAF2, CDC7, RIMOC1, NCOA7, CREM, ZBTB45, TSC1, SAR1B, NOL7, KMT2A, GFI1B, TRIM7, SUPT7L, SLC4A1AP, MRPS24, E2F6, DOK5, COX7A2, SAAL1, LOC101928764, DHPS,
CUL2, PLOD2, PCP4, OGT, MRPS15, INTS10, DHX8, COIL, AGK, ZNF839, UBOX5, TUT1, STAT3, SCAMP1, NUDT17, FASTKD5, CALM1, AMZ2, RFXANK, KHK, DUOXA2, DUOXA1, DUOX2, CEP135, C17orf75,
BORCS8, ZNF461, VPS25, U2SURP, DTWD2, B4GALT7, PCDH15, MATCAP2, FNDC3B, ZNG1B, ATG9B, ABCB8, ZCCHC4, SRP9, MRPL58, FBXO10, EXOC5, EIF2B5, CDC16, BNIP1, AP5M1, TM9SF2, SPRED1, SLC33A1, SCAF8,
PPOX, H4C8, EPHA5, CRB1, RPL11, KRAS, HEMK1, GPATCH1, CNPY1, C3orf18, ARL14EP, ZDHHC6, VTI1A, RIMS3, RAPGEF1, PBK, MTIF2, KIFBP, GATB, EGFLAM, CDH12, YJU2, VPS52, U2AF2, RPS18,
PTPN21, PTEN, KLLN, AIFM1, RHOB, REXO4, NUS1, NCAM1, METTL9, FOXK2, ADAMTS13, WDR25, WARS1, TOR1AIP2, TOR1AIP1, SFSWAP, RPS26, RNF146, RGS2, PEMT, PCDHA4, GABRA5, DPP8, COL19A1, ULK2,
DNAH7, BRIX1, PLEKHG5, PERCC1, FBXO8, CXXC4, CEP44, CCDC33, BAIAP2, USO1, STX16, RMI1, REG4, NDUFAF5, NCAM2, HNRNPK, HGS, ESF1, CPNE4, XTBD1, ARL16, ZNF527, TBXAS1, RUVBL1, PSMD14,
NUP107, IARS1, HIPK2, GPN1, EIF3F, EEFSEC, CCDC97, CCDC121, ZNF561, WASHC2C, PLK2, PGGT1B, CENPC, ALG14, ADRA1A, ADNP, SPRYD7, SLMAP, NECAP2, HMGCL, CRLS1, ZNG1F, ZNG1E, ZNG1C, PGBDF,
AMBP, RPL5, GLIPR1L2, CITED2, TRA2B, SNRPB2, SECISBP2L, RUFY2, PXK, PPP1R1B, NBN, KDM5B, FITM2, EDC4, CSTF2T, TSSK6, TBPL1, SLITRK5, NDUFA13, SPATA31F3, CEBPE, CALM2, ZSCAN30, SRRM3, REPS1,
LTA4H, LPIN3, KDM3B, G2E3, ALKBH3, ZKSCAN2, TRIM46, TEX46, SEMA3D, PRR14L, PIP4P2, KRTCAP2, KDM1A, ERLEC1, DEPDC5, COMMD9, COG2, CDC42EP3, BRWD1, ASB3, ANKRD40, ZNF256, ZCCHC18, SEC13, RGPD6,
NUFIP1, NEK1, GPALPP1, COG7, TIMM9, TEX9, TCF12, SNRPD1, SDHAF3, RFX7, PFN2, MORF4L1, KIAA0586, INTS6, EXOSC8, AP3B1, ALG5, TMED2, TIMM22, SLC30A6, LNPEP, GRM4, CCNL1, ZNF143, RASGEF1C,
PSMA1, PCDHAC1, OR51D1, NDUFB7, NCEH1, MRPL40, MDP1, HIRA, CHMP4A, C9orf40, BLOC1S6, SDAD1, SCNM1, RHOT2, PAM, LYSMD1, KCNB1, DPP7, ARL8B, ARL5A, VPS37D, VPS13D, UTP23, TRIM13, TAMM41,
RCOR3, PRKCZ, PHLDB1, NPTN, NCOR2, DNAAF11, KRR1, SLX9, DCTN6, ANKRD53, ZFP91, WBP4, TADA1, SORBS2, PSMC2, PPP1R8, POLR2C, NAPG, LPXN, KLHDC10, KCNJ4, HEATR5A, ELF1, DNAJC2, DDX59,
ACVR1C, TCAF2, RS1, RANBP2, PPP6R1, PPEF1, HEXIM2, DUS2, DDX28, CCDC7, CACTIN, ZMPSTE24, VAMP4, SRSF2, SPRYD4, SPAG16, RNF166, PRDM7, MFSD11, CTU2, SLC39A13, RXFP2, PLXDC1, NUDT15, NCOA3,
MMACHC, KMT5B, KCTD18, CCDC163, ATF6, ZC3H6, USP39, TDRD3, TBC1D13, SLC39A4, OTOS, NUDT13, NKAIN2, LNPK, LARS2, INTS2, GTF2H2C_2, GTF2H2C, FSIP2, CPSF1, COPS9, CDC42EP4, C2orf68, ARL2, TMA16,
PTGES3, NCF4, LACTB, IARS2, CUX2, CPNE8, CLDN1, BPNT1, ASNS, ZNF570, ZNF569, TRAPPC6B, TAS1R1, SRSF11, PNN, PDE4DIP, NOL9, NOL8, MAP3K4, LRRC40, KLF6, INTS4, GPN3, TSLIG3C, FAM216A,
DOCK7, CENPP, CA2, ZNF385D, TOR2A, SCAF11, RINT1, P4HA1, OTUD7B, NOTCH2NLB, LRP6, ERO1A, DTD2, DCLRE1B, CMSS1, AP4B1, ZMYM2, TLX1, TFEB, SLCO4C1, SEC16B, PUM3, PIH1D2, PCBP2, NOC3L,
NKAPD1, NFAT5, NATD1, MINPP1, LRIG2, LAMTOR5, HTR1E, GTF2H2, GNG2, FGFBP3, DDX46, DAB1, CYP20A1, CHGA, CHD1L, CGGBP1, C3orf38, UBXN8, TOB2, THAP10, RHOT1, RCC1L, PIGO, MUS81, LRRC49,
EIF3M, COMT, CFL1, CCPG1, DRC2, PIERCE2, B3GALT2, SLC36A1, POLR2E, NXF1, NOTCH2NLA, MYBPC3, MED18, KCNN4, BACH1, ZBTB40, UBE3D, TCERG1, SSBP2, SPCS3, RALGAPA1, PSMB5, PSIP1, POLR1H, NSUN6,
MRPL21, IGHMBP2, HS6ST1, GTF2A1, DOP1A, DHRS13, CPPED1, ADGRL2, ZSCAN26, TPBGL, RBM7, PRRC2B, PCNX4, LAMTOR3, GMFB, FRMD3, C11orf71, USP16, SMPD4, SKP1, SENP1, PFKM, PENK, NDUFA5, MZT2B,
MRM3, KANSL1, GLOD4, FBXO34, CFAP65, ATG16L1, ZGRF1, RRAS2, NFASC, LARP7, KAT6A, DCAF10, CDK5R1, BEND3, ARHGEF12, ANAPC5, ZNF697, TTC33, SKIDA1, RNF38, PGBD4, NAPA, HROB, EMC7, DPH7,
DDX5, DDX47, COMTD1, CDC73, C9orf85, BBS1, ATG101, ABHD17B, SYT7, RPLP0, OTUD6B, NIP7, GRAMD1C, FFAR1, CRADD, COPS8, COG8, ASXL1, YTHDF2, UCHL5, TPP2, SNX19, SHF, SH3GL1, RO60,
PIGK, NEFM, IGF2BP2, DYNLT1, DYNC2H1, DNAJC11, CHAF1A, CDADC1, BTG1, ATG2A, ZBTB37, VPS9D1, TRA2A, STAU2, SPOP, RPL36A-HNRNPH2, RPL36A, RARS1, PSMG1, PLEKHG2, NPIPB6, GAP43, CSTF1, BTK, AURKA,
ARHGEF4, ANKRD36C, ZNF843, ZNF346, UBXN2B, TMC7, RASL11A, NAA20, MTLN, GSTA4, EHD3, DGKA, CAPN14, C2CD5, ATF7IP, ABCD4, ABCA1, USP47, USP15, SLC17A7, SAP18, RGL1, RAB12, NDUFB1, LOC645177,
HEXD, GPC6, ERGIC3, DLL4, CPSF2, CHD9, CDK5RAP3, CCDC107, LINC02909, BORCS6, BMPR1A, ARPC5, AHSG, ZBTB20, TRMO, TRIM40, SMG7, REPIN1, RBM24, PSMD4, PPP2R5C, PARK7, LRP12, LIMS1, HYLS1,
HDDC2, GADD45A, FAM53C, FAM181B, FAM149A, EPB41L3, EDC3, CDC25C, CCND1, ASIC1, ZNF282, WASHC1, TIGD6, SNRPE, SASS6, RPP30, ROMO1, PROS1, PLEK, NFS1, MTMR9, HMGXB3, H4C15, H4C14, CPE,
ATE1, ZNF91, ZNF814, ZNF3, ZNF286A, XRRA1, ST6GAL2, SPCS2, SLC4A8, SLC35A3, RPS12, RORA, PPP1R3E, POLQ, PCBD2, MRE11, MIS18BP1, CDIPT, ANKRD49, UCK2, TIMM23, SURF6, STX8, SPECC1, SNX18
